Disease: bile duct adenoma
Species: Caenorhabditis elegans
Database: Alliance of Genome Resources disease annotations
Description: A biliary tract benign neoplasm that results in a small firm white nodule with multiple bile ducts that are located in a fibrous stroma.
Identifier: DOID:5381
Synonyms: Bile Duct Adenomas; cholangioadenoma; Cholangioma; Cholangiomas
Parent terms: is a adenoma; is a Bile Duct Neoplasms
Evidence codes: IEA electronic annotation

Associated genes (1):
- lin-45 (Raf homolog serine/threonine-protein kinase): implicated via orthology, IEA based on BRAF (Hsa), Braf (Rno)
